Gene set: negative regulation of cytoplasmic transport (GO:1903650)
Species: Caenorhabditis elegans
Database: WormEnrichr library Coexpression Predicted GO Biological Process 2018
Set type: genes predicted for the term from their co-expression with genes already linked to it

Genes (200):
abts-3, acr-18, acr-2, acr-5, acr-6, acy-2, aex-3, amt-3, arl-13, bug-1, C35D10.12, cab-1, cal-4, camt-1, cat-1, cdka-1, ceh-17, ceh-24, cha-1, cho-1, ckk-1, ckr-2, clip-1, cls-3, cmk-1,
cogc-2, cpna-4, cpna-5, cwp-5, daf-37, daf-4, daf-5, dgk-1, dkf-2, dop-1, dop-2, dop-3, dop-5, dyn-1, eat-4, egl-10, egl-2, egl-21, egl-36, egl-47, egl-8, exp-1, F10E7.9, F21D12.3, F25B5.5,
F54C9.7, flp-1, flp-9, gab-1, gar-1, gar-2, gbb-1, gbb-2, gcy-15, gcy-18, gcy-32, gcy-7, gcy-8, glc-3, glr-1, glr-3, glr-5, gnrr-1, gnrr-4, gpa-3, gpa-7, gpcp-1, grk-2, hif-1, ida-1,
jnk-1, K11H12.9, kcc-2, kcnl-2, kin-1, klu-2, kvs-1, lad-2, lgc-10, lgc-30, lgc-31, lgc-37, lgc-38, lgc-39, lgc-4, lgc-46, lgc-56, lgc-57, lgc-58, lim-4, lin-59, lron-14, M03C11.1, madd-4, mapk-15,
marc-5, mec-1, mec-14, mec-18, mec-4, mec-7, mec-9, mef-2, mgl-2, mgl-3, mml-1, mod-1, mtm-6, nca-2, ncx-4, ncx-5, nhr-6, nlp-14, nmr-1, npr-14, npr-16, npr-17, npr-18, npr-27, npr-3,
npr-4, nra-1, nsf-1, olrn-1, osm-1, osm-3, pde-1, pde-2, pde-3, pde-4, pde-6, pdfr-1, plc-1, ptl-1, ptp-3, qui-1, rab-3, rbf-1, rga-6, rimb-1, rpm-1, rrf-3, sac-2, sbt-1, scd-2,
ser-3, ser-4, slo-1, slo-2, snet-1, snn-1, snt-4, snt-7, sol-1, sta-1, sulp-1, syd-1, tag-180, tbc-16, tbc-18, tbc-8, tmem-107, tom-1, trk-1, trp-1, trp-2, twk-17, twk-29, twk-39, twk-47,
tyra-3, ubc-17, ubc-21, unc-10, unc-103, unc-119, unc-13, unc-14, unc-16, unc-17, unc-18, unc-2, unc-25, unc-26, unc-31, unc-32, unc-41, unc-49, unc-64, unc-7, unc-73, unc-77, unc-79, unc-80, unc-9
